Organism: Rattus norvegicus
Source: Rat Genome Database disease ontology annotations
Evidence codes: ISO sequence orthology

Genes annotated directly (11):
- Mill2 (MHC I like leukocyte 2): ISO from CTD PMID:22001756
- Tap2 (transporter 2, ATP binding cassette subfamily B member): susceptibility, ISO PMID:18071882
- Osbp (oxysterol binding protein): ISO PMID:28241052
- Il21 (interleukin 21): severity, ISO PMID:24858204
- Clec5a (C-type lectin domain containing 5A): ISO from CTD PMID:18496526
- Cd209d (CD209d molecule): severity, ISO PMID:15838506 | susceptibility, ISO PMID:21245921
- Fcgr2a (Fc gamma receptor 2A): susceptibility, ISO PMID:22817980
- Ifnl1 (interferon, lambda 1): ameliorates, ISO PMID:31981768
- Cd1d1 (CD1d1 molecule): disease progression, ISO PMID:24945350
- Plce1 (phospholipase C, epsilon 1): ISO from CTD PMID:22001756
- Slc6a4 (solute carrier family 6 member 4): severity, ISO PMID:30452889

Disease: dengue hemorrhagic fever
A dengue disease that occurs when a person experiences a second infection with a heterologous Dengue virus (Orthoflavivirus denguei) serotype, which is transmitted by Aedes mosquito bite. The infection has symptom hemorrhagic lesions of the skin, has symptom thrombocytopenia, has symptom reduction in the fluid part of the blood, and has symptom high fever. Four distinct Dengue virus serotypes have been identified.
Identifier: DOID:12206
Synonyms: dengue haemorrhagic fever; DHF; hemorrhagic dengue; Philippine Hemorrhagic Fever; severe dengue; Singapore hemorrhagic fever
Parent terms: is a dengue disease
